# PFKFB2

Organism: Homo sapiens
Source: Harmonizome dataset Pathway Commons Protein-Protein Interactions
Set type: interacting protein
Association: protein-protein associations from low-throughput or high-throughput protein-protein interaction data
Measurement: association by data aggregation

6-phosphofructo-2-kinase/fructose-2,6-biphosphatase 2. The protein encoded by this gene is involved in both the synthesis and degradation of fructose-2,6-bisphosphate, a regulatory molecule that controls glycolysis in eukaryotes. The encoded protein has a 6-phosphofructo-2-kinase activity that catalyzes the synthesis of fructose-2,6-bisphosphate, and a fructose-2,6-biphosphatase activity that catalyzes the degradation of fructose-2,6-bisphosphate. This protein regulates fructose-2,6-bisphosphate levels in the heart, while a related enzyme encoded by a different gene regulates fructose-2,6-bisphosphate levels in the liver and muscle. This enzyme functions as a homodimer. Two transcript variants encoding two different isoforms have been found for this gene. [provided by RefSeq, Jul 2008] (NCBI Entrez Gene Database, 5208)

Genes (402):
ABLIM1, ACACA, ACSL4, ACSS2, ACTA2, ACTB, ACTG1, ACTN1, AFDN, AGAP3, AGR2, AIMP1, AKT1, AKT1S1, ALYREF, AMPD2, ANPEP, ANXA11, ANXA2, ANXA7, AP1B1, AP3S1, ARAF, ARCN1, ARF1,
ARFGEF2, ARHGAP1, ARHGDIB, ARHGEF2, ARRB1, ASAH1, ATP6V1B2, ATP6V1H, BABAM2, BAD, BAG6, BAIAP2, BCAR1, BLTP3B, BPNT1, BRAF, BZW1, BZW2, C11orf58, C1QBP, CAMKK1, CAND1, CAPG, CAPZA1, CAPZA2,
CAPZB, CASP3, CBL, CBS, CCDC22, CCDC6, CD9, CDC25C, CDC42EP1, CDK16, CDK17, CDK18, CEP170, CEP170B, CEP250, CES2, CFL1, CGN, CLASP1, CLASP2, CLTA, CLTC, CLTCL1, COASY, COG1,
COG4, COG6, COPA, COPB1, COPB2, COPG1, COPG2, COPS2, COPS3, COPS4, COPS5, COPS6, COPS7A, COPS7B, COPS8, COPZ1, CRTC1, CRTC2, CRTC3, CSE1L, CSNK1A1, CUL2, CUL3, CUL4A, CYFIP1,
CYFIP2, CYLD, DCAF7, DCTN2, DDX6, DENND1A, DENND4A, DENND4C, DMTN, DNAAF5, DNM2, DOCK11, DRG1, DSTN, DTYMK, DYNC1H1, ECPAS, EDC3, EFHD2, EHD1, EIF4E2, ELMO1, ENO1, EPB41L2, EPB41L3,
ESYT1, EXO1, EXOC4, EZR, FAM53C, FANCD2, FANCI, FASN, FIG4, FLNA, FLNB, FLNC, FNTB, FOXO3, FUBP1, G6PD, GAPDH, GAPVD1, GARRE1, GCK, GDI1, GIGYF1, GIGYF2, GLMN, GNE,
GPA33, GPN1, GRIP1, HDAC4, HDAC5, HDAC7, HGS, HMGB1, HSPA8, HUWE1, ILF3, IPO4, IPO5, IQGAP1, IQGAP2, IQGAP3, IRS2, IRS4, KIAA0930, KIAA1671, KIF1B, KIF1C, KIF23, KIF5B, KLC1,
KLC2, KLC3, KLC4, KNTC1, KPNB1, KSR1, LAP3, LARP1, LASP1, LDHA, LGALS4, LIMA1, LMO7, LSR, LTN1, LUZP1, MAP2K1, MAP2K2, MAP3K2, MAP7, MAPK3, MAPK8, MARK1, MARK2, MARK3,
MAST2, MAST3, MINPP1, MROH1, MSN, MTMR12, MTREX, MVB12A, MX1, MYH11, MYH14, MYH9, MYL12B, MYL6, MYL6B, MYO1B, MYO1C, MYO1E, MYO1F, MYO6, NADK, NADSYN1, NAP1L1, NAV1, NCKAP1,
NCKIPSD, NEDD4, NELFA, NELFB, NF1, NPM1, NTPCR, OLA1, OSBP, OSBPL3, OXSR1, PAICS, PAK4, PARD3, PARP8, PCBP1, PCNA, PDCD6, PDIA3, PDXK, PDZD11, PFKL, PFKM, PFKP, PHGDH,
PHLDB2, PI4KB, PIK3C2A, PIP4K2C, PKM, PKP2, PLA2G4A, PLCD3, PLEK2, PLEKHA5, PLEKHA7, PLIN3, PLS1, PPFIA1, PPFIBP1, PPIA, PPIB, PPM1H, PPP2R1A, PPP2R5D, PRDX1, PRKAA1, PRKAA2, PRKACA, PRKCA,
PRKCI, PRKDC, PRPS2, PTER, PTPN13, PTPN14, PUM1, PYGB, R3HDM1, R3HDM2, RAB10, RAB11A, RAB11B, RAB11FIP1, RAB11FIP2, RAB5B, RAB5C, RAB7A, RABEP1, RAC1, RAC2, RACK1, RAF1, RALGPS2, RAN,
RAPGEF6, RASAL2, RASSF8, RCC2, REEP1, REEP4, RICTOR, RSU1, RTKN, SACK1B, SAMD4A, SAMD4B, SCP2, SEC23A, SEPTIN2, SEPTIN7, SEPTIN9, SERBP1, SERPINB1, SERPINB6, SET, SGTA, SH3PXD2A, SH3RF1, SH3RF3,
SHKBP1, SHROOM2, SHROOM3, SIPA1L3, SLC25A6, SMG1, SNX2, SORBS1, SORBS2, SPTAN1, SPTBN1, SRGAP2, SRP14, SRP68, SRP72, ST13P4, STAM, STARD10, STAT1, STAT3, STK3, STRN3, SUPT16H, TAGLN2, TALDO1,
TANC2, TBC1D1, TBC1D22A, TBC1D22B, TBC1D4, TBC1D5, TIAM1, TKFC, TLN1, TMPO, TNPO1, TP53BP2, TP53I3, TPD52L1, TPM3, TPT1, TRIM28, TRIM32, TRIP11, TSC1, TSC2, TTC28, TTC39B, UBA1, UBC,
UBE2O, UBQLN1, UBXN1, UNC45A, USP54, USP8, VAC14, VAMP8, VIPAS39, VPS33B, VPS35, VSNL1, WDR11, WNK1, XPO1, XPO5, XPO7, XPOT, YWHAB, YWHAE, YWHAG, YWHAH, YWHAQ, YWHAZ, ZCCHC8,
ZFP36L2, ZW10

Link: http://www.ncbi.nlm.nih.gov/gene/5208
